# RAX

Organism: Homo sapiens
Source: miEAA, miRTarBase mature

microRNAs (18):
hsa-miR-1294 hsa-miR-29b-3p hsa-miR-3141 hsa-miR-361-3p hsa-miR-362-5p hsa-miR-4266 hsa-miR-4316 hsa-miR-4428 hsa-miR-4467 hsa-miR-4634 hsa-miR-4695-5p hsa-miR-4779 hsa-miR-500b-5p hsa-miR-5193 hsa-miR-5196-3p hsa-miR-660-3p hsa-miR-6749-3p hsa-miR-6814-5p
